neurocardiorenal malformation syndrome
Homo sapiens, Rat Genome Database disease ontology annotations

A physical disorder characterized by severe developmental delay associated with microcephaly, distinctive facial features, and multiorgan involvement including cardiac and renal malformations that has material basis in homozygous or compound heterozygous mutation in the TM2D3 gene on chromosome 15q26.

Identifier: DOID:0070719
Synonyms: TM2D3-RELATED DISORDER
Parent terms: is a autosomal recessive disease; is a physical disorder
Evidence codes: IAGP association of genotype and phenotype

Genes annotated directly (1):
- TM2D3 (TM2 domain containing 3): IAGP from ClinVar
